Disease: syndactyly type 8
Species: Rattus norvegicus
Database: Rat Genome Database disease ontology annotations
Description: A syndactyly characterized by isolated fusion of the fourth and fifth metacarpals that has material basis in hemizygous or homozygous mutation in the FGF16 gene on chromosome Xq21.1.
Identifier: DOID:0111813
Synonyms: fusion of metacarpals 4 and 5; Metacarpal 4 5 Fusion; MF4
Parent terms: is a X-linked recessive disease; is a syndactyly; is a Congenital Hand Deformities
Evidence codes: ISO sequence orthology

Genes annotated directly (1):
- Fgf16 (fibroblast growth factor 16): ISO from CTD; ISO from ClinVar; ISO from OMIM
